Organism: Caenorhabditis elegans
Source: WormBase anatomy annotations
Further genes annotated only to more specific terms: 4016

Genes expressed here (47):
- catp-6 (Cation-transporting ATPase 13A3;Cation-transporting P-type ATPase N-terminal domain-containing protein;putative cation-transporting ATPase catp-6): WBPaper00044313
- ceh-5 (Homeobox protein ceh-5): WBPaper00059932
- cfz-2 (Frizzled-2): partial, WBPaper00028754
- chs-2 (Chitin synthase chs-2;chitin synthase): WBPaper00004881
- chup-1 (Cholesterol uptake protein 1): WBPaper00040950
- csq-1 (Calsequestrin): WBPaper00004468
- cst-1 (Serine/threonine-protein kinase cst-1 37kDa subunit): partial, WBPaper00027662
- cwn-2 (Protein Wnt-2): WBPaper00037046; WBPaper00038522
- dhs-16 (3beta-hydroxysteroid dehydrogenase dhs-16): WBPaper00040978
- doxa-1 (Dual oxidase maturation factor 1): WBPaper00041607
- ent-1 (Equilibrative nucleoside transporter 3): WBPaper00024337
- ent-2 (Equilibrative nucleoside transporter 3): WBPaper00024337
- gon-14 (HAT C-terminal dimerization domain-containing protein): WBPaper00024213
- grl-17 (Ground-like domain-containing protein): WBPaper00028754
- grl-9 (Ground-like domain-containing protein): WBPaper00028754
- hid-1 (Protein HID1): uncertain, WBPaper00005281
- hum-7 (Unconventional myosin-IXa-like): WBPaper00055566
- hyl-2 (Ceramide synthase hyl-2): WBPaper00033113
- idpa-3 (Glycine Rich Secreted Protein): WBPaper00064648
- ifc-2 (IF rod domain-containing protein;Intermediate Filament, C;Intermediate filament protein ifc-2): WBPaper00054672; WBPaper00059330
- inx-11 (Innexin;Innexin-11): WBPaper00005286
- itr-1 (Inositol 1,4,5-trisphosphate receptor itr-1): WBPaper00003819
- mkk-4 (MAP kinase kinase mkk-4): WBPaper00005033
- mom-5 (Protein mom-5): partial, WBPaper00028754
- mps-4 (MinK-related peptide, potassium channel accessory subunit protein 4): WBPaper00029366
- mrpl-44 (Large ribosomal subunit protein mL44): WBPaper00038444
- mtl-1 (Metallothionein-1): WBPaper00024351
- nasp-1 (Protein NASP homolog 1): WBPaper00044013
- ncx-10 (Sodium/calcium exchanger membrane region domain-containing protein): WBPaper00043925
- ncx-2 (Calx-beta domain-containing protein;Sodium/calcium exchanger membrane region domain-containing protein): WBPaper00043925
- ncx-8 (Sodium/calcium exchanger membrane region domain-containing protein): WBPaper00043925
- nfi-1 (Nuclear factor I family protein): WBPaper00032048
- nhr-1 (Nuclear hormone receptor family member nhr-1;Nuclear receptor domain-containing protein): WBPaper00066710
- nhr-117 (Nuclear Hormone Receptor family): WBPaper00042262
- nhr-63 (Nuclear Hormone Receptor family): partial, WBPaper00029055
- nhr-66 (Nuclear hormone receptor family member nhr-66): WBPaper00042262
- nurf-1 (Bromo domain-containing protein;Bromodomain-containing protein;DDT domain-containing protein;Nucleosome-remodeling factor subunit NURF301;Nucleosome-remodeling factor subunit NURF301-like): partial, WBPaper00029055
- plp-1 (Transcriptional activator plp-1): WBPaper00060526
- rab-6.2 (Ras-related protein rab-6.2): WBPaper00042474
- rib-1 (Exostosin-1 homolog): WBPaper00050624
- sax-7 (Fibronectin type-III domain-containing protein;Neuroglian): WBPaper00032183
- snpc-1.3 (SNAPc (Small Nuclear RNA Activating Complex) homolog): WBPaper00029055
- srr-2 (Gustatory receptor): WBPaper00053510
- tth-1 (Thymosin beta): WBPaper00023907
- tyms-1 (Thymidylate synthase): WBPaper00040804
- ubl-5 (Ubiquitin-like protein 5): WBPaper00052970
- unc-59 (Septin): WBPaper00058988

Genes expressed here: WBPaper00041419 (4):
pha-4, nhr-100, pha-2, sbp-1

Structure: terminal bulb
the last, posterior bulb of the pharynx.
Identifier: WBbt:0003732
Parent terms: is a pharyngeal segment
Child terms with annotated genes: M2 neuron (513); mc3 (491); mc2 (516); g2 (558); g1 (496); pm7 (640); pm6 (613); pm5 (336); pm8 (517); M5 neuron (266); M1 neuron (281); I6 neuron (389); I5 neuron (1420); I4 neuron (399); grinder (4)
